# endothelial cell morphogenesis (GO:0001886)

Organism: Danio rerio
Source: FishEnrichr library GO Biological Process GeneRIF Predicted zscore
Set type: genes predicted for the term from their co-expression with genes already linked to it

Genes (93):
tgfb1a jdp2b robo4 klf4 myod1 barx1 hey1 bcl2l10 mical2b tfpi2 mtf1 srgap2 scube1 galr2b crb3a twsg1a dlx2a npas4l kif7 tshz3b hes1 il4r.1 fbxo5 avpr1ab nr2f1b
vegfd mul2 ly86 dlx1a lepa ldb2a socs3a lrp5 tcf21 msna atf6 csrp1a gadd45ba amh fosl2 hapln1a wt1a ostn sdc4 nr5a1a mespaa asic1a ext2 egr1 crispld2
jag1b egfra lzts2a fgfrl1b draxina ppp3ca flna opa1 mthfd1a acvrl1 musk pdgfrb cxcl18b wt1b smad7 bcl2a creb3l2 tmem41b dpt xbp1 spns2 ntn1a klf2a smad3a znf385c
gdnfa nphs1 nkx2-5 grem2b gata1a kank3 apln abrab ednraa fosab foxc1b gfi1b myh11a six1b spry4 med12 zbtb33 gna13a
